Organism: Homo sapiens
Source: miEAA, NPInter mature

microRNAs (5):
- hsa-miR-214-5p
- hsa-miR-877-3p
- hsa-miR-423-5p
- hsa-miR-3184-3p
- hsa-miR-22-3p

microRNA set: TBCD
